PTPRF
Homo sapiens, Enrichr library BioPlex 2017

Set type: proteins that physically interact with the named protein or belong to its complex
Resource: http://bioplex.hms.harvard.edu/

Genes (14):
ATP6V0E1, CDC50B, CEACAM21, CLU, HEPACAM2, IL13RA2, LRRIQ1, MANSC1, MRAP2, PCDHB16, PCDHGB1, PIANP, SCN2B, WFDC2
